Disease: cortical dysplasia-focal epilepsy syndrome
Species: Rattus norvegicus
Database: Rat Genome Database disease ontology annotations
Description: A brain disease that is characterized by cortical dysplasia, focal epilepsy, macrocephaly, and diminished deep-tendon reflexes that has material basis in autosomal recessive inheritance of homozygous or compound heterozygous mutation in the contactin associated protein like 2 (CNTNAP2) gene on chromosome 7q35-q36.
Identifier: DOID:0090130
Synonyms: CDFES; CDFE syndrome; PITT-HOPKINS-LIKE SYNDROME 1
Parent terms: is a autosomal recessive disease; is a Pitt-Hopkins syndrome
Evidence codes: ISO sequence orthology; ISS sequence or structural similarity

Genes annotated directly (1):
- Cntnap2 (contactin associated protein 2): ISO from CTD; ISO from ClinVar PMID:16199547; ISO PMID:19896112; 1 more | susceptibility, ISO from OMIM
